# Hnrnpu

Organism: Mus musculus
Source: miEAA, NPInter mature

microRNAs (6):
mmu-miR-23b-3p, mmu-miR-224-5p, mmu-miR-23a-3p, mmu-miR-200b-3p, mmu-miR-429-3p, mmu-miR-200c-3p
